Disease: Temporomandibular Joint Dysfunction Syndrome
Species: Rattus norvegicus
Database: Rat Genome Database disease ontology annotations
Description: A symptom complex consisting of pain, muscle tenderness, clicking in the joint, and limitation or alteration of mandibular movement. The symptoms are subjective and manifested primarily in the masticatory muscles rather than the temporomandibular joint itself. Etiologic factors are uncertain but include occlusal dysharmony and psychophysiologic factors.
Identifier: DOID:9009008
Synonyms: Costen's Syndrome; Costens Syndrome; Costen Syndrome; Myofascial Pain Dysfunction Syndrome, Temporomandibular Joint; Temporomandibular Joint Syndrome; TMJ Syndrome
Parent terms: is a syndrome; is a myofascial pain syndrome; is a Temporomandibular Joint Disorders
Evidence codes: IMP mutant phenotype

Genes annotated directly (1):
- Fcgr3a (Fc gamma receptor 3A): IMP PMID:20589683
